Organism: Homo sapiens
Source: CellMarker 2.0
Tissue: Bone marrow
Condition: normal

Marker genes (23):
- ALDH: experiment (PMID 18510759)
- ATP8B4 (ATPase phospholipid transporting 8B4 (putative)): experiment (PMID 32470390)
- AVP (arginine vasopressin): experiment (PMID 34349096)
- CD34 (CD34 molecule): experiment (PMID 12459053, 18510759, 34349096)
- CLEC3B (C-type lectin domain family 3 member B): experiment (PMID 32470390)
- CRHBP (corticotropin releasing hormone binding protein): experiment (PMID 32470390, 34349096)
- CRYGD (crystallin gamma D): experiment (PMID 32470390)
- ELN (elastin): experiment (PMID 32470390)
- EXD2 (exonuclease 3'-5' domain containing 2): experiment (PMID 32470390)
- FAM124B (family with sequence similarity 124 member B): experiment (PMID 32470390)
- FLT3 (fms related receptor tyrosine kinase 3): experiment (PMID 32470390)
- HLF (HLF transcription factor, PAR bZIP family member): experiment (PMID 32470390)
- HOXA3 (homeobox A3): experiment (PMID 32470390)
- HOXB6 (homeobox B6): experiment (PMID 32470390)
- KCNJ13 (potassium inwardly rectifying channel subfamily J member 13): experiment (PMID 32470390)
- KLF1 (KLF transcription factor 1): experiment (PMID 32470390)
- LAPTM4B (lysosomal protein transmembrane 4 beta): experiment (PMID 32470390)
- MEIS1 (Meis homeobox 1): experiment (PMID 32470390)
- MMRN1 (multimerin 1): experiment (PMID 32470390)
- MPL (MPL proto-oncogene, thrombopoietin receptor): experiment (PMID 32470390)
- SPINK2 (serine peptidase inhibitor Kazal type 2): experiment (PMID 32470390)
- THY1 (Thy-1 cell surface antigen): experiment (PMID 32470390)
- VWF (von Willebrand factor): experiment (PMID 32470390)

Cell type: Hematopoietic progenitor cell, Bone marrow
Papers: Systematic analysis of reportedly distinct populations of multipotent bone marrow-derived stem cells reveals a lack of distinction. Tissue engineering 2002 (PMID 12459053) | Extended flow cytometry characterization of normal bone marrow progenitor cells by simultaneous detection of aldehyde dehydrogenase and early hematopoietic antigens: implication for erythroid differentiation studies. BMC physiology 2008 (PMID 18510759) | Extensive Remodeling of the Immune Microenvironment in B-cell Acute Lymphoblastic Leukemia. Cancer cell 2020 (PMID 32470390) | Dysregulated hematopoiesis in bone marrow marks severe COVID-59. Cell discovery 2021 (PMID 34349096)
